regulation of meiotic cell cycle
Danio rerio, Gene Ontology annotations

Any process that modulates the rate or extent of progression through the meiotic cell cycle.

Identifier: GO:0051445
Synonyms: meiotic cell cycle modulation; meiotic cell cycle regulation; modulation of meiotic cell cycle progression; regulation of meiotic cell cycle progression; regulation of progression through meiotic cell cycle
Parent terms: is a regulation of cell cycle; is a regulation of reproductive process
Regulates: regulates meiotic cell cycle
Child terms with annotated genes: regulation of meiotic nuclear division (7); positive regulation of meiotic cell cycle (2); negative regulation of meiotic cell cycle (8)
Aspect: biological process
Evidence codes: IMP mutant phenotype; ISS sequence or structural similarity

Genes annotated directly (2):
- mettl3 (methyltransferase like 3): involved in, ISS
- ddx4 (DEAD-box helicase 4): acts upstream of or within, IMP PMID:25257909

Further genes annotated to more specific terms (12):
- cdc25b (cell division cycle 25B)
- cdc25d (cell division cycle 25 homolog d)
- fbxo43 (F-box protein 43)
- fbxo5 (F-box protein 5)
- gper1 (G protein-coupled estrogen receptor 1)
- hormad1 (HORMA domain containing 1)
- pdik1l (PDLIM1 interacting kinase 1 like)
- smc1b (structural maintenance of chromosomes 1B)
- sycp1 (synaptonemal complex protein 1)
- trip13 (thyroid hormone receptor interactor 13)
- ttk (ttk protein kinase)
- wee2 (WEE2 oocyte meiosis inhibiting kinase)
